Organism: Homo sapiens
Source: Enrichr library Rummagene kinases
Set type: gene sets mined from supplementary tables of open-access papers
Resource: https://rummagene.com/

Genes (97):
- ACSL5 (acyl-CoA synthetase long chain family member 5)
- ACTN3 (actinin alpha 3)
- ADCY1 (adenylate cyclase 1)
- ADCY7 (adenylate cyclase 7)
- ALDOB (aldolase, fructose-bisphosphate B)
- ATP5PB (ATP synthase peripheral stalk-membrane subunit b)
- ATP6V1B1 (ATPase H+ transporting V1 subunit B1)
- ATP6V1D (ATPase H+ transporting V1 subunit D)
- BDNF (brain derived neurotrophic factor)
- BLNK (B cell linker)
- C1R (complement C1r)
- CACNG2 (calcium voltage-gated channel auxiliary subunit gamma 2)
- CALM3 (calmodulin 3)
- CAMK2B (calcium/calmodulin dependent protein kinase II beta)
- CBLC (Cbl proto-oncogene C)
- CDC42 (cell division cycle 42)
- CDKN1A (cyclin dependent kinase inhibitor 1A)
- CHRM3 (cholinergic receptor muscarinic 3)
- CSF2RA (colony stimulating factor 2 receptor subunit alpha)
- CTSB (cathepsin B)
- CXCL12 (C-X-C motif chemokine ligand 12)
- CYCS (cytochrome c, somatic)
- CYLD (CYLD lysine 63 deubiquitinase)
- CYP2A13 (cytochrome P450 family 2 subfamily A member 13)
- CYP2A6 (cytochrome P450 family 2 subfamily A member 6)
- CYP2A7 (cytochrome P450 family 2 subfamily A member 7)
- DDB2 (damage specific DNA binding protein 2)
- EGLN1 (egl-9 family hypoxia inducible factor 1)
- EPO (erythropoietin)
- GNG5 (G protein subunit gamma 5)
- GNG5B (G protein subunit gamma 5B)
- HLA-DQA1 (major histocompatibility complex, class II, DQ alpha 1)
- HLA-DQA2 (major histocompatibility complex, class II, DQ alpha 2)
- IFNA1 (interferon alpha 1)
- IFNA10 (interferon alpha 10)
- IFNA13 (interferon alpha 13)
- IFNA14 (interferon alpha 14)
- IFNA16 (interferon alpha 16)
- IFNA17 (interferon alpha 17)
- IFNA2 (interferon alpha 2)
- IFNA21 (interferon alpha 21)
- IFNA4 (interferon alpha 4)
- IFNA5 (interferon alpha 5)
- IFNA6 (interferon alpha 6)
- IFNA7 (interferon alpha 7)
- IFNA8 (interferon alpha 8)
- IL23R (interleukin 23 receptor)
- IRAK1 (interleukin 1 receptor associated kinase 1)
- IRS2 (insulin receptor substrate 2)
- ITGA10 (integrin subunit alpha 10)
- KRAS (KRas proto-oncogene, GTPase)
- LEFTY2 (left-right determination factor 2)
- MRPL13 (mitochondrial ribosomal protein L13)
- MYH6 (myosin heavy chain 6)
- MYO10 (myosin X)
- NAIP (NLR family apoptosis inhibitory protein)
- NFATC2 (nuclear factor of activated T cells 2)
- NFKB1 (nuclear factor kappa B subunit 1)
- NME5 (NME/NM23 family member 5)
- NMUR1 (neuromedin U receptor 1)
- OR7G3 (olfactory receptor family 7 subfamily G member 3)
- PAK3 (p21 (RAC1) activated kinase 3)
- PDGFB (platelet derived growth factor subunit B)
- PEX26 (peroxisomal biogenesis factor 26)
- PIK3CD (phosphatidylinositol-4,5-bisphosphate 3-kinase catalytic subunit delta)
- PIP5K1C (phosphatidylinositol-4-phosphate 5-kinase type 1 gamma)
- PLA2G12A (phospholipase A2 group XIIA)
- PLA2G4E (phospholipase A2 group IVE)
- PLCB4 (phospholipase C beta 4)
- POLR3K (RNA polymerase III subunit K)
- PPP1R12A (protein phosphatase 1 regulatory subunit 12A)
- PPP2CA (protein phosphatase 2 catalytic subunit alpha)
- PTEN (phosphatase and tensin homolog)
- RAF1 (Raf-1 proto-oncogene, serine/threonine kinase)
- RALBP1 (ralA binding protein 1)
- RHOQ (ras homolog family member Q)
- SERPINC1 (serpin family C member 1)
- SF3B5 (splicing factor 3b subunit 5)
- SGCB (sarcoglycan beta)
- SIAH1 (siah E3 ubiquitin protein ligase 1)
- SKIC8 (SKI8 subunit of superkiller complex)
- SRC (SRC proto-oncogene, non-receptor tyrosine kinase)
- SSX2IP (SSX family member 2 interacting protein)
- TAPBP (TAP binding protein)
- TGFB3 (transforming growth factor beta 3)
- TH (tyrosine hydroxylase)
- TRAF1 (TNF receptor associated factor 1)
- UGT1A10 (UDP glucuronosyltransferase family 1 member A10)
- UGT1A7 (UDP glucuronosyltransferase family 1 member A7)
- UGT1A8 (UDP glucuronosyltransferase family 1 member A8)
- UGT1A9 (UDP glucuronosyltransferase family 1 member A9)
- UQCRH (ubiquinol-cytochrome c reductase hinge protein)
- UQCRHL (ubiquinol-cytochrome c reductase hinge protein like)
- VCAN (versican)
- VTN (vitronectin)
- YWHAG (tyrosine 3-monooxygenase/tryptophan 5-monooxygenase activation protein gamma)
- YWHAZ (tyrosine 3-monooxygenase/tryptophan 5-monooxygenase activation protein zeta)

Gene set: PMC10119310-41598 2023 33059 MOESM4 ESM.xlsx-KEGG-geneset-MAP2K3 MAP2K3
Study: PMC10119310
